Gene list: b4galt3
Species: Homo sapiens
Database: Harmonizome dataset GeneRIF Biological Term Annotations
Description: UDP-Gal:betaGlcNAc beta 1,4- galactosyltransferase, polypeptide 3. This gene is one of seven beta-1,4-galactosyltransferase (beta4GalT) genes. They encode type II membrane-bound glycoproteins that appear to have exclusive specificity for the donor substrate UDP-galactose; all transfer galactose in a beta1,4 linkage to similar acceptor sugars: GlcNAc, Glc, and Xyl. Each beta4GalT has a distinct function in the biosynthesis of different glycoconjugates and saccharide structures. As type II membrane proteins, they have an N-terminal hydrophobic signal sequence that directs the protein to the Golgi apparatus and which then remains uncleaved to function as a transmembrane anchor. By sequence similarity, the beta4GalTs form four groups: beta4GalT1 and beta4GalT2, beta4GalT3 and beta4GalT4, beta4GalT5 and beta4GalT6, and beta4GalT7. This gene encodes an enzyme that may be mainly involved in the synthesis of the first N-acetyllactosamine unit of poly-N-acetyllactosamine chains. Multiple alternatively spliced transcript variants encoding the same protein have been found for this gene. [provided by RefSeq, Dec 2010] (NCBI Entrez Gene Database, 8703)
Set type: biological term
Association: gene-biological term associations from literature-supported statements describing functions of genes
Measurement: association by literature curation

Genes (5):
- B4GALT3 (beta-1,4-galactosyltransferase 3)
- DAP3 (death associated protein 3)
- RGS16 (regulator of G protein signaling 16)
- TMEM183A (transmembrane protein 183A)
- UCK2 (uridine-cytidine kinase 2)
